focal adhesion
Sus scrofa, Gene Ontology annotations

A cell-substrate junction that anchors the cell to the extracellular matrix and that forms a point of termination of actin filaments. In insects focal adhesion has also been referred to as hemi-adherens junction (HAJ).

Identifier: GO:0005925
Synonyms: connecting hemi-adherens junction; focal contact; HAJ; hemi-adherens junction
Parent terms: is a cell-substrate junction
Aspect: cellular component
Evidence codes: IBA biological aspect of ancestor; IEA electronic annotation; ISS sequence or structural similarity

Genes annotated directly (12):
- ACTB (actin beta): located in, ISS
- CASS4 (Cas scaffold protein family member 4): located in, ISS; IEA
- CAV1 (caveolin 1): colocalizes with, IBA
- CAV2 (caveolin 2): colocalizes with, IBA; IEA
- CAV3 (caveolin 3): colocalizes with, IBA
- ITGB1 (integrin subunit beta 1): colocalizes with, IEA | is active in, IBA | located in, IEA; ISS
- ITGB6 (integrin subunit beta 6): is active in, IBA | located in, IEA; ISS
- LIMA1 (LIM domain and actin binding 1): located in, IEA; ISS
- PTPN11 (protein tyrosine phosphatase non-receptor type 11): is active in, IEA
- RHOA (ras homolog family member A): located in, ISS
- VCL (vinculin): is active in, IBA | located in, ISS; IEA
- XIRP2 (xin actin binding repeat containing 2): colocalizes with, IBA; IEA

Genes annotated directly: is active in, IBA | located in, IEA (25):
- TLN2 (talin 2)
- TNS1 (tensin 1)
- PTK2B (protein tyrosine kinase 2 beta)
- FBLIM1 (filamin binding LIM protein 1)
- FERMT1 (FERM domain containing kindlin 1)
- ILK (integrin linked kinase)
- ASAP3 (ArfGAP with SH3 domain, ankyrin repeat and PH domain 3)
- LIMS2 (LIM zinc finger domain containing 2)
- PEAK1 (pseudopodium enriched atypical kinase 1)
- FERMT2 (FERM domain containing kindlin 2)
- TRIP6 (thyroid hormone receptor interactor 6)
- LPXN (leupaxin)
- VASP (vasodilator stimulated phosphoprotein)
- TNS4 (tensin 4)
- PARVG (parvin gamma)
- TNS3 (tensin 3)
- ITGB4 (integrin subunit beta 4)
- TNS2 (tensin 2)
- LIMS1 (LIM zinc finger domain containing 1)
- ZYX (zyxin)
- BCAR1 (BCAR1 scaffold protein, Cas family member)
- PARVB (parvin beta)
- TLN1 (talin 1)
- NRP1 (neuropilin 1)
- DLC1 (DLC1 Rho GTPase activating protein)

Genes annotated directly: located in, IEA (69):
- ACTN3 (actinin alpha 3)
- ADGRB1 (adhesion G protein-coupled receptor B1)
- AIF1L (allograft inflammatory factor 1 like)
- ALOX15B (arachidonate 15-lipoxygenase type B)
- AMBRA1 (autophagy and beclin 1 regulator 1)
- ARHGAP26 (Rho GTPase activating protein 26)
- ARPC2 (actin related protein 2/3 complex subunit 2)
- ATAT1 (alpha tubulin acetyltransferase 1)
- AVIL (advillin)
- CD2AP (CD2 associated protein)
- CPNE3 (copine 3)
- CTTN (cortactin)
- ENAH (ENAH actin regulator)
- EPB41L5 (erythrocyte membrane protein band 4.1 like 5)
- EPHA2 (EPH receptor A2)
- FAM3D (FAM3 metabolism regulating signaling molecule D)
- FES (FES proto-oncogene, tyrosine kinase)
- FLII (FLII actin remodeling protein)
- FOCAD (focadhesin)
- GAK (cyclin G associated kinase)
- GIT1 (GIT ArfGAP 1)
- HCK (HCK proto-oncogene, Src family tyrosine kinase)
- IQGAP1 (IQ motif containing GTPase activating protein 1)
- ITGA1 (integrin subunit alpha 1)
- ITGA11 (integrin subunit alpha 11)
- ITGA2 (integrin subunit alpha 2)
- ITGA2B (integrin subunit alpha 2b)
- ITGAV (integrin subunit alpha V)
- ITGB3 (integrin subunit beta 3)
- LASP1 (LIM and SH3 protein 1)
- LIMD1 (LIM domain containing 1)
- LIMK1 (LIM domain kinase 1)
- LOC110256054
- MAP2K1 (mitogen-activated protein kinase kinase 1)
- MAP2K2 (mitogen-activated protein kinase kinase 2)
- MAPK3 (mitogen-activated protein kinase 3)
- MAPRE2 (microtubule associated protein RP/EB family member 2)
- MISP (mitotic spindle positioning)
- NEDD9 (neural precursor cell expressed, developmentally down-regulated 9)
- NOX4 (NADPH oxidase 4)
- NPHS1 (NPHS1 adhesion molecule, nephrin)
- PALLD (palladin, cytoskeletal associated protein)
- PARVA (parvin alpha)
- PDLIM2 (PDZ and LIM domain 2)
- PDLIM7 (PDZ and LIM domain 7)
- PDPK1 (3-phosphoinositide dependent protein kinase 1)
- PGM5 (phosphoglucomutase 5)
- PIK3R2 (phosphoinositide-3-kinase regulatory subunit 2)
- PPFIA1 (PTPRF interacting protein alpha 1)
- PRUNE1 (prune exopolyphosphatase 1)
- PTK2 (protein tyrosine kinase 2)
- PTPRA (protein tyrosine phosphatase receptor type A)
- PTPRC (protein tyrosine phosphatase receptor type C)
- PXN (paxillin)
- RHOU (ras homolog family member U)
- SH3KBP1 (SH3 domain containing kinase binding protein 1)
- SLC6A4 (solute carrier family 6 member 4)
- SLC9A5 (solute carrier family 9 member A5)
- SORBS1 (sorbin and SH3 domain containing 1)
- SORBS2 (sorbin and SH3 domain containing 2)
- SRC (SRC proto-oncogene, non-receptor tyrosine kinase)
- SYNE2 (spectrin repeat containing nuclear envelope protein 2)
- SYNPO2 (synaptopodin 2)
- TEK (TEK receptor tyrosine kinase)
- TES (testin LIM domain protein)
- TGFB1I1 (transforming growth factor beta 1 induced transcript 1)
- THSD1 (thrombospondin type 1 domain containing 1)
- TRIM15 (tripartite motif containing 15)
- WASF1 (WASP family member 1)

Genes annotated directly: is active in, IBA (10):
- ARHGAP24 (Rho GTPase activating protein 24)
- DST (dystonin)
- EVL (Enah/Vasp-like)
- ITGB2 (integrin subunit beta 2)
- ITGB5 (integrin subunit beta 5)
- ITGB7 (integrin subunit beta 7)
- ITGBL1 (integrin subunit beta like 1)
- NEXN (nexilin F-actin binding protein)
- PEAK3 (PEAK family member 3)
- SDC4 (syndecan 4)

Genes annotated directly: colocalizes with, IEA | located in, IEA (4):
- FLRT1 (fibronectin leucine rich transmembrane protein 1)
- FLRT2 (fibronectin leucine rich transmembrane protein 2)
- FLRT3 (fibronectin leucine rich transmembrane protein 3)
- ITGA5 (integrin subunit alpha 5)

Genes annotated directly: colocalizes with, IEA (5):
EZR, MYH9, SORBS3, ADAM17, PHLDB2

Shown not to apply (1):
- NME2 (NME/NM23 nucleoside diphosphate kinase 2): located in, ISS
